# orofaciodigital syndrome V

Organism: Rattus norvegicus
Source: Alliance of Genome Resources disease annotations
Evidence codes: IEA electronic annotation

An orofaciodigital syndrome that is characterized by postaxial polydactyly and median cleft of the upper lip and has material basis in homozygous mutation in the DDX59 gene on chromosome 1q32.

Associated genes (1):
- Ddx59 (DEAD-box helicase 59): implicated via orthology, IEA based on DDX59 (Hsa)

Identifier: DOID:0060375
Synonyms: DDX59-RELATED CONDITION; OFD5; OFDS V; oral-facial-digital syndrome 5; oral-facial-digital syndrome, type V; orofaciodigital syndrome 5
Parent terms: is a autosomal recessive disease; is a orofaciodigital syndrome
